microRNA set: cellular response to nutrient levels
Species: Homo sapiens
Database: miEAA, miRPathDB GO Biological process mature

microRNAs (39):
hsa-miR-494-3p, hsa-miR-152-3p, hsa-miR-218-5p, hsa-miR-3617-3p, hsa-miR-153-3p, hsa-miR-223-3p, hsa-miR-125b-1-3p, hsa-miR-5000-5p, hsa-miR-29a-3p, hsa-miR-4804-3p, hsa-miR-181a-5p, hsa-miR-138-5p, hsa-miR-29c-3p, hsa-miR-128-3p, hsa-miR-17-5p, hsa-miR-101-3p, hsa-miR-200c-3p, hsa-miR-4272, hsa-miR-582-5p, hsa-miR-106b-5p, hsa-miR-214-3p, hsa-miR-23a-3p, hsa-miR-4720-3p, hsa-miR-26a-5p, hsa-miR-96-5p,
hsa-miR-641, hsa-miR-34a-5p, hsa-miR-199a-5p, hsa-miR-208a-3p, hsa-miR-208b-3p, hsa-miR-16-5p, hsa-miR-26b-5p, hsa-miR-148b-3p, hsa-miR-451a, hsa-miR-4761-3p, hsa-miR-27a-3p, hsa-miR-3617-5p, hsa-miR-182-5p, hsa-miR-200a-3p
